Set: intracranial sinus thrombosis
Species: Homo sapiens
Database: Harmonizome dataset DISEASES Text-mining Gene-Disease Association Evidence Scores
Set type: disease
Association: gene-disease associations from automated text-mining of biomedical literature
Measurement: association by text-mining

Genes (25):
PROS1, ASRGL1, SERPINC1, PGBD1, F5, BLVRA, CDSN, CTSH, F2, F3, PLAT, LAX1, PIGA, MTHFR, FIP1L1, COX5A, MPL, F8, C3, CBS, PDGFRA, POMC, SST, THBD, F7
